Disease: primary autosomal recessive microcephaly 21
Species: Xenopus tropicalis
Database: Alliance of Genome Resources disease annotations
Description: A primary autosomal recessive microcephaly that has material basis in homozygous mutation in the NCAPD2 gene on chromosome 12p13.
Identifier: DOID:0051032
Synonyms: MCPH21
Parent terms: is a autosomal recessive primary microcephaly
Evidence codes: IEA electronic annotation

Associated genes (1):
- ncapd2 (non-SMC condensin I complex subunit D2): implicated via orthology, IEA based on NCAPD2 (Hsa)
